Gene set: 4 iron, 4 sulfur cluster binding (GO:0051539)
Species: Caenorhabditis elegans
Database: WormEnrichr library GO Molecular Function 2018
Set type: genes annotated to a Gene Ontology molecular function

Genes (9):
Y54G11A.9 lpd-8 nuo-5 aco-2 F25B5.5 let-721 iscu-1 oxy-4 sdhb-1
